Set: SK-GT-4
Species: Homo sapiens
Database: Enrichr library DepMap WG CRISPR Screens Broad CellLines 2019
Set type: genes whose CRISPR knockout reduces the fitness of a cancer cell line
Resource: https://depmap.org/

Genes (270):
AAAS, ABCG1, ABT1, ACD, ACOX1, ACSL3, ACTG1, ACTR3, ACTR5, ADAR, ADAT3, ADCY3, APC, ARF1, ARHGAP11B, ARHGEF7, ARID3A, ARPC2, ARPP19, ASS1, ATMIN, ATP5F1A, ATP5PB, ATP5PF, ATP5PO,
BAK1, BBLN, BCCIP, BOLA2, BRAT1, BRIP1, CA5A, CAPRIN1, CASC3, CBLN1, CCDC43, CDC25B, CDRT15P3, CEP152, CERCAM, CHLSN, CHTOP, CMIP, COG6, COIL, CPAMD8, CS, CTAGE9, CTBP2, CTC1,
CYFIP1, CYP4F11, CYP4F2, DCPS, DET1, DHX29, DIS3L, DLG5, DNM1, DPPA2, DPY30, DROSHA, EDF1, EGFR, EGLN1, EIF3J, EIF4E2, ELAVL1, ELOVL1, EPC2, ERBB2, ERCC4, EXOC2, FABP5, FAM219A,
FANCI, FBN3, FBXL12, FBXW12, FIS1, FLII, FOSL1, FOXK1, FOXM1, FSAF1, GIGYF2, GLRX3, GNB1, GOLGA6L6, GTF2H2, H2BC10, H2BC15, H2BC18, H2BC3, H3-5, HAPLN2, HBS1L, HNRNPA2B1, HNRNPCL1, HS6ST1,
IDH3A, ILK, INTS12, IPO5, ITGA3, ITGB1, ITPKA, JUNB, KCNJ4, KCTD10, KIF18B, KIF2C, KLF10, KLF5, KPNA6, KRAS, KRTAP4-7, KRTCAP2, LAMTOR1, LCE1E, LCMT1, LCN10, LIMS1, LIN37, LIN54,
LINC02875, LSM10, LSM14A, LST1, LTBP3, LUC7L2, MAD2L1BP, MAEA, MAFG, MAST3, MCRS1, MED24, MEX3A, MINDY1, MINDY2, MRPS28, MSRB1, NAA40, NAGLU, NDUFS3, NEMF, NIPBL, NPIPA5, NRDC, NUP50,
NUPR2, ODR4, OPA1, OR10C1, OR1E2, OR2A1, OST4, P3H4, PARN, PCNT, PEX1, PEX6, PFDN4, PGPEP1, PIAS1, PIGH, PIK3CA, PIK3R2, PLEKHN1, PNRC2, POLE3, POLR1G, PPM1G, PPME1, PRAMEF5,
PRODH, PRP4K, PRPF39, PSMF1, PTAR1, PTMA, PTRH1, RAB10, RAC3, RAD1, RAF1, RANBP3, RARRES2, RBIS, RBM34, RBM4, RBM5, REXO2, RFC1, RHEB, RHPN1, RNASEH2A, RNASEH2B, RRAGA, RRAGC,
RSU1, RXRA, SAP130, SERF2, SLC35G6, SLC39A10, SLX9, SMG8, SNRPB2, SOX10, SOX9, SPDYE1, SSB, STN1, SUCO, SUDS3, SUOX, SYT5, TADA1, TADA2B, TAF6L, TAPT1, TEAD4, TEF, TEPSIN,
TFAP4, TGFBR1, TGFBR2, TM2D3, TM9SF2, TMEM127, TMEM167A, TMEM240, TMEM242, TMEM82, TNPO1, TP53BP1, TP53I3, TREML2, TRIP13, TRIT1, TRMT6, TRNAU1AP, TRNP1, TSC22D2, TSLIG1, TSR3, UBALD1, UBE2O, UCN,
UGCG, UPF3A, USH1G, VCPIP1, VPS16, WBP4, WDR59, WDR83, WHAMM, WWTR1, YME1L1, ZBTB7A, ZC3HC1, ZEB1, ZFP36L1, ZFR, ZNF133, ZNF24, ZNF506, ZNF622
